GO term: secretory granule-lysosome fusion
Species: Drosophila melanogaster
Database: Gene Ontology annotations
Description: The cellular process that results in the fusion of secretory granules with lysosomes to form crinosomes.
Identifier: GO:0160156
Parent terms: is a vesicle fusion; part of crinophagy
Aspect: biological process
Evidence codes: IBA biological aspect of ancestor; IMP mutant phenotype

Genes annotated directly (8):
- Rab2 (Rab2): involved in, IMP PMID:29066608
- Vps39 (Vacuolar protein sorting 39): involved in, IMP PMID:29066608
- Rab7 (Rab7): involved in, IMP PMID:29066608
- dor (deep orange): involved in, IMP PMID:29066608
- Vamp7 (Vesicle-associated membrane protein 7): involved in, IMP PMID:29066608; IBA
- Syx13 (Syntaxin 13): involved in, IMP PMID:29066608
- Plekhm1 (Pleckstrin homology and RUN domain containing M1): involved in, IMP PMID:29066608
- Snap29 (Synaptosomal-associated protein 29kDa): involved in, IMP PMID:29066608
